GO term: L-glutamate transmembrane transporter activity
Species: Candida dubliniensis CD36
Database: Gene Ontology annotations
Description: Enables the transfer of L-glutamate from one side of a membrane to the other. L-glutamate is the anion of 2-aminopentanedioic acid.
Identifier: GO:0005313
Parent terms: is a dicarboxylic acid transmembrane transporter activity; is a acidic amino acid transmembrane transporter activity; is a L-amino acid transmembrane transporter activity
Aspect: molecular function
Evidence codes: IEA electronic annotation

Genes annotated directly (1):
- CD36_64604 (aspartate/glutamate transporter): enables, IEA
